mitochondrial RNA processing
Rattus norvegicus, Gene Ontology annotations

The conversion of a primary RNA molecule transcribed from a mitochondrial genome into one or more mature RNA molecules; occurs in the mitochondrion.

Identifier: GO:0000963
Parent terms: is a RNA processing; is a mitochondrial gene expression; part of mitochondrial RNA metabolic process
Child terms with annotated genes: mitochondrial RNA 5'-end processing (4); mitochondrial RNA 3'-end processing (10); mitochondrial mRNA processing (3); mitochondrial tRNA processing (15); mitochondrial mRNA polyadenylation (4); mitochondrial polycistronic RNA processing (1)
Aspect: biological process
Evidence codes: IBA biological aspect of ancestor; ISO sequence orthology

Genes annotated directly (1):
- Fastkd5 (FAST kinase domains 5): involved in, ISO

Genes annotated directly: involved in, IBA (4):
- Fastkd1 (FAST kinase domains 1)
- Fastkd2 (FAST kinase domains 2)
- Fastkd3 (FAST kinase domains 3)
- Tbrg4 (transforming growth factor beta regulator 4)

Further genes annotated to more specific terms (22):
Elac2, Pnpt1, Cdk5rap1, Hsd17b10, Rpusd4, Angel1, Mtpap, Trmu, Trit1, Supv3l1, LOC100911093, Trub2, Trmt5, Trnt1, Lrpprc, Mto1, Gtpbp3, Prorp, Angel2, Mettl8, Slirp, Trmt10c
